Organism: Homo sapiens
Source: Gene Ontology annotations
Aspect: biological process
Evidence codes: IBA biological aspect of ancestor

Genes annotated directly (1):
- DHDH (dihydrodiol dehydrogenase): involved in, IBA

GO term: D-xylose catabolic process
The chemical reactions and pathways resulting in the breakdown of D-xylose, a naturally occurring plant polysaccharide.
Identifier: GO:0042843
Synonyms: D-xylose breakdown; D-xylose catabolism; D-xylose degradation
Parent terms: is a pentose catabolic process; is a D-xylose metabolic process
